# Brain - Hippocampus Female 40-49

Organism: Homo sapiens
Source: Enrichr library GTEx Tissues V8 2023
Set type: genes expressed above or below average in a tissue or tissue sample
Resource: https://gtexportal.org/home/

Up-regulated or higher (100):
CARMIL2, CPNE6, PFN2, CPNE4, NRIP3, ENC1, DEAF1, BHLHE22, PRKCA, LYNX1, EPHA5, HRK, NPTXR, ICAM5, CNIH2, PRKCG, ATP1A3, FOXD4L6, BTBD3, HHIP, SCN3B, PIK3R2, DLGAP3, KLHL2, RTP5,
ATP6V0E2, DLG2, STOML3, PLPPR4, DCDC1, KCNK4, KCNN1, SEMA6B, NEUROG3, PPM1E, ADRA1D, GRIN2B, NCS1, FIBCD1, FOXD4L3, NELL2, PSD, PLPPR2, LY6H, NSMF, TRHDE, KCNMB2, CNIH3, MFRP, KCNJ6,
TMEFF1, BCAS4, IDS, JPH3, SHANK1, PCDH20, GRIA1, HTR1A, SMIM10L2A, PCDH8, WIPF3, FEZF2, B3GAT2, AGAP2, MAP3K10, APC, CAMK2A, SHISA6, C7orf57, SEZ6L, CABP7, C1QL2, CHCHD6, SLC24A3, FGF13,
B3GAT1, SLC17A7, PPP1R9B, SYT17, SLC25A23, LINGO1, DOK6, HS6ST3, CPLX2, MAS1, AK5, RFK, NEUROD6, GABRA5, WASF1, PGBD5, MMP17, ANKRD66, SUSD4, KCNG2, CACNG8, DGKZ, ST6GALNAC5, NOS1AP, STUM
